# scotoma

Organism: Rattus norvegicus
Source: Rat Genome Database disease ontology annotations
Evidence codes: ISO sequence orthology

A localized defect in the visual field bordered by an area of normal vision. This occurs with a variety of EYE DISEASES (e.g., RETINAL DISEASES and GLAUCOMA); OPTIC NERVE DISEASES, and other conditions.

Genes annotated directly (5):
- Abca4 (ATP binding cassette subfamily A member 4): ISO from ClinVar PMID:10958763
- Col4a4 (collagen type IV alpha 4 chain): ISO from ClinVar PMID:12028435
- mt-Nd4 (NADH dehydrogenase 4, mitochondrial): ISO from ClinVar PMID:25741868
- Nadk2 (NAD kinase 2, mitochondrial): ISO from ClinVar PMID:25741868
- Opa1 (OPA1, mitochondrial dynamin like GTPase): ISO from ClinVar PMID:25741868

Identifier: DOID:9335
Synonyms: altitudinal scotoma; arcuate scotoma; Bjerrum Scotoma; Bjerrum Scotomas; blind spot area scotoma; Central Scotoma
Parent terms: is a eye disease; is a Vision Disorders
